response to dimethyl sulfoxide
Mus musculus, Gene Ontology annotations

Any process that results in a change in state or activity of a cell or an organism (in terms of movement, secretion, enzyme production, gene expression, etc.) as a result of a dimethyl sulfoxide stimulus.

Identifier: GO:1904619
Synonyms: response to DMSO
Parent terms: is a response to chemical
Aspect: biological process
Evidence codes: IEA electronic annotation

Genes annotated directly (1):
- Ins1 (insulin I): involved in, IEA
